MED13
Homo sapiens, Enrichr library BioPlex 2017

Set type: proteins that physically interact with the named protein or belong to its complex
Resource: http://bioplex.hms.harvard.edu/

Genes (10):
CCNC CDK19 CDK8 MED1 MED18 MED19 MED21 MED7 NR1I3 TCL1B
